Organism: Homo sapiens
Source: Harmonizome dataset GeneSigDB Published Gene Signatures
Set type: PubMedID
Association: gene-PubMedID associations by PubMedID of publication reporting gene signature
Measurement: association by data aggregation

Genes (15):
ABCA8, ADAMTS8, ADAMTSL3, ADARB1, AGER, CAV1, EPAS1, NR2F1, PALM2AKAP2, PGM5, PHACTR2, RASL12, SSC4D, ST6GALNAC5, VWF

Gene list: 16007138-Table1b
Study: PMID:16007138
Link: http://genesigdb.org/genesigdb/signaturedetail.jsp?signatureId=16007138-Table1b
